Relations of Homo sapiens MYNN in MSigDB transcription factor motif sets, through Pathway Commons

MYNN has its expression controlled by E4F1; YY1.